Organism: Homo sapiens
Source: Harmonizome dataset Tabula Sapiens Gene-Cell Associations
Set type: cell type
Association: gene-cell type associations by differential expression of gene across cell types
Measurement: gene expression by RNA-seq

Genes (100):
CCL11, MAB21L2, MROH8, ADAMDEC1, LY6H, SERTAD1, PTGDR2, ABCB5, CCL2, RBBP6, GREM1, LONRF3, CNGA3, FOSB, JUN, TOX2, KLF4, GEM, FOS, SIRT1, PPP1R10, PLIN2, DNAJA1, PIEZO2, BRD2,
RASL11A, POLA2, CEBPB, KCNN3, ARID5B, UAP1, ATF3, HEXIM1, EGR1, CCDC71L, UBE2S, CHD1, LTBP4, CTSK, ZC3HAV1, IRF1, MAFF, TCEAL7, FOXF1, DDX3Y, IFRD1, THBS1, SMIM41, NKX3-2, NOLC1,
TCF21, SEMA3E, EFCC1, IER2, PHLDA1, TNFRSF10D, DYRK3, ADM, PLEKHH2, ELL, CSRNP1, TRPA1, RHOB, KLF9, MAMDC2, FAM180A, DNAJB4, NR4A1, TXLNG, HSPB8, MMP19, AMD1, SCUBE1, ARL13B, DNAJB1,
LRRC2, SLC19A2, KATNA1, VASN, CEBPD, CPEB1, NFIL3, WNT2B, CDKN2AIP, PER3, JUND, PPP1R15A, GADD45G, HIPK4, PRKAR2B, BTG2, PDK4, RARRES2, KLHL15, RGS22, GABARAPL1, PCF11, PPP1R15B, LRRN4CL, SLC38A2

Gene set: Large_Intestine-fibroblast
fibroblast from large intestine associated with CL_0000057 (Tabula Sapiens)
